# GO0031639 plasminogen activation

Organism: Homo sapiens
Source: miEAA, miRWalk GO mature

microRNAs (13):
hsa-miR-124-3p, hsa-miR-155-5p, hsa-miR-18a-3p, hsa-miR-192-5p, hsa-miR-204-5p, hsa-miR-21-5p, hsa-miR-215-5p, hsa-miR-24-3p, hsa-miR-335-5p, hsa-miR-34a-5p, hsa-miR-484, hsa-miR-92a-3p, hsa-miR-99a-5p
